Organism: Homo sapiens
Source: Harmonizome dataset Sanger Dependency Map Cancer Cell Line Proteomics
Set type: cell line
Association: gene-cell line associations by differential expression of genes across cell lines
Measurement: protein expression by mass spectrometry

Higher abundance (100):
LSM6, NINJ2, PCNA, MYO9B, UHRF1, MCM5, POLD3, HOXC10, CNTLN, PTP4A2, HMGB2, ZNF428, PLEKHM1, PSMF1, RBM8A, GNL1, LUC7L3, ZAP70, BDH2, UBR7, GINS3, LZTFL1, STK26, SP1, OSTF1,
LSM8, LSM4, BCL11B, DBR1, NRF1, HAT1, DUT, MCM4, CASP3, CTNNBL1, PDS5A, ABRACL, HTATSF1, WNK1, ESD, LAMA1, RFC4, MTA2, BZW1, POLD2, WASF2, TSLIG3B, COL3A1, DIAPH1, CBFB,
RBM39, CDK6, MCM7, FRG1, LUC7L2, GSK3B, WDR89, RPRD1B, CDKN2AIP, RAD21, PAICS, HDAC1, XRCC5, C9orf78, RAVER1, PGM2, GMEB2, CSF3, OXSR1, PTMA, RNASEH2A, RNASEH2B, CMTR1, MTHFR, GLUL,
HCFC1, RFC1, RB1, LIG1, RUNX1, COX11, RAP1GDS1, RAD54L2, RNASEH2C, DDAH2, GINS4, CCAR2, ADA, RBBP4, CD1B, CTCF, ASF1A, RFC3, ZNF22, MCM2, POMP, MCM3, RGS10, PGK2, PPIH

Lower abundance (98):
- FLAD1 (flavin adenine dinucleotide synthetase 1)
- TMEM209 (transmembrane protein 209)
- TBL2 (transducin beta like 2)
- CTNNA1 (catenin alpha 1)
- TOR1AIP2 (torsin 1A interacting protein 2)
- MCM3AP (minichromosome maintenance complex component 3 associated protein)
- SLFN11 (schlafen family member 11)
- PCYOX1 (prenylcysteine oxidase 1)
- DSG2 (desmoglein 2)
- UQCRC1 (ubiquinol-cytochrome c reductase core protein 1)
- RAB23 (RAB23, member RAS oncogene family)
- ESRP1 (epithelial splicing regulatory protein 1)
- AMOTL1 (angiomotin like 1)
- UBE2G2 (ubiquitin conjugating enzyme E2 G2)
- PDIA6 (protein disulfide isomerase family A member 6)
- CYB5A (cytochrome b5 type A)
- TNFRSF10A (TNF receptor superfamily member 10a)
- OAS1 (2'-5'-oligoadenylate synthetase 1)
- TOR2A (torsin family 2 member A)
- RAB3D (RAB3D, member RAS oncogene family)
- FKBP11 (FKBP prolyl isomerase 11)
- AUP1 (AUP1 lipid droplet regulating VLDL assembly factor)
- VCL (vinculin)
- EMC7 (ER membrane protein complex subunit 7)
- RAB33B (RAB33B, member RAS oncogene family)
- NAPRT (nicotinate phosphoribosyltransferase)
- REEP5 (receptor accessory protein 5)
- CTNNB1 (catenin beta 1)
- DLAT (dihydrolipoamide S-acetyltransferase)
- HSPA5 (heat shock protein family A (Hsp70) member 5)
- UQCRQ (ubiquinol-cytochrome c reductase complex III subunit VII)
- PTPN12 (protein tyrosine phosphatase non-receptor type 12)
- EPB41L1 (erythrocyte membrane protein band 4.1 like 1)
- PPIB (peptidylprolyl isomerase B)
- MYOZ2 (myozenin 2)
- LINC01205 (long independently transcribed non-coding RNA 1205)
- TFB1M (transcription factor B1, mitochondrial)
- FRA1D (fragile site, aphidicolin type, common, fra(1)(p22))
- EARS2 (glutamyl-tRNA synthetase 2, mitochondrial)
- FYCO1 (FYVE and coiled-coil domain autophagy adaptor 1)
- PLEKHA5 (pleckstrin homology domain containing A5)
- ACADVL (acyl-CoA dehydrogenase very long chain)
- CHCHD6 (coiled-coil-helix-coiled-coil-helix domain containing 6)
- HIGD2A (HIG1 hypoxia inducible domain family member 2A)
- ANXA2 (annexin A2)
- UQCRC2 (ubiquinol-cytochrome c reductase core protein 2)
- SUPV3L1 (Suv3 like RNA helicase)
- DEDD2 (death effector domain containing 2)
- DYNC1LI2 (dynein cytoplasmic 1 light intermediate chain 2)
- LGALS1 (galectin 1)
- ACTN4 (actinin alpha 4)
- ZSWIM8 (zinc finger SWIM-type containing 8)
- MTIF2 (mitochondrial translational initiation factor 2)
- CLPTM1 (CLPTM1 regulator of GABA type A receptor forward trafficking)
- TMEM192 (transmembrane protein 192)
- SERPINB2 (serpin family B member 2)
- PALD1 (phosphatase domain containing paladin 1)
- NAA20 (N-alpha-acetyltransferase 20, NatB catalytic subunit)
- RAB9A (RAB9A, member RAS oncogene family)
- SEC62 (SEC62 preprotein translocation factor)
- HADHA (hydroxyacyl-CoA dehydrogenase trifunctional multienzyme complex subunit alpha)
- CCNY (cyclin Y)
- CPT1A (carnitine palmitoyltransferase 1A)
- TRIP11 (thyroid hormone receptor interactor 11)
- NPTN (neuroplastin)
- MRPL32 (mitochondrial ribosomal protein L32)
- GOLGB1 (golgin B1)
- MT-ATP8 (mitochondrially encoded ATP synthase 8)
- SSR4 (signal sequence receptor subunit 4)
- TDRD5 (tudor domain containing 5)
- COA7 (cytochrome c oxidase assembly factor 7)
- ENAH (ENAH actin regulator)
- PLP2 (proteolipid protein 2)
- CHAC2 (ChaC glutathione specific gamma-glutamylcyclotransferase 2)
- CDC42EP4 (CDC42 effector protein 4)
- CKAP4 (cytoskeleton associated protein 4)
- EEPD1 (endonuclease/exonuclease/phosphatase family domain containing 1)
- HADHB (hydroxyacyl-CoA dehydrogenase trifunctional multienzyme complex subunit beta)
- MPRIP (myosin phosphatase Rho interacting protein)
- EHBP1L1 (EH domain binding protein 1 like 1)
- FLOT1 (flotillin 1)
- CIC (capicua transcriptional repressor)
- BASP1 (brain abundant membrane attached signal protein 1)
- AP3B2 (adaptor related protein complex 3 subunit beta 2)
- DHODH (dihydroorotate dehydrogenase (quinone))
- SFXN3 (sideroflexin 3)
- BCL2 (BCL2 apoptosis regulator)
- ATP1A1 (ATPase Na+/K+ transporting subunit alpha 1)
- ARID5B (AT-rich interaction domain 5B)
- ERAL1 (Era like 12S mitochondrial rRNA chaperone 1)
- LMAN1 (lectin, mannose binding 1)
- GLMP (glycosylated lysosomal membrane protein)
- TOM1L2 (target of myb1 like 2 membrane trafficking protein)
- SIRT3 (sirtuin 3)
- DNMT3A (DNA methyltransferase 3 alpha)
- MROH6 (maestro heat like repeat family member 6)
- ACAA2 (acetyl-CoA acyltransferase 2)
- AHSG (alpha 2-HS glycoprotein)

Gene list: MOLT-4
Link: https://cellmodelpassports.sanger.ac.uk/passports/SIDM00145
